# Salivary gland oncocytoma

Organism: Homo sapiens
Source: Human Phenotype Ontology gene annotations

A benign epithelial neoplasm composed of layers of oncocytes (small round nucleus, micro-granular, eosinophilic cytoplasm with numerous tightly-packed mitochondria)

Genes with this phenotype in their diseases (2):
- PRDM10 (PR/SET domain 10): Birt-Hogg-Dubé syndrome (ORPHA:122, occasional)
- FLCN (folliculin): Birt-Hogg-Dubé syndrome (ORPHA:122, occasional)

Identifier: HP:0031523
Parent terms: is a Salivary gland neoplasm
